Relations of Homo sapiens COG1 in curated interaction databases, through Pathway Commons

COG1 interacts with BET1 (IntAct/BioGRID) [PMID 29568061]; BIN3 (IntAct/BioGRID) [PMID 28514442]; BSG (IntAct/BioGRID) [PMID 26186194, 28514442, 33961781]; C3orf18 (BioGRID) [PMID 33961781]; CAPN1 (IntAct/BioGRID) [PMID 26496610]; CD274 (IntAct/BioGRID) [PMID 26186194, 28514442, 33961781]; CD40 (BioGRID) [PMID 33961781]; CDC42 (IntAct) [PMID 21311754]; CFTR (IntAct) [PMID 36012204]; CHRM4 (BioGRID) [PMID 33961781]; CLEC16A (BioGRID) [PMID 36538041]; CMTM8 (BioGRID) [PMID 33961781]; COG2 (BioGRID/HPRD) [PMID 11980916, 22939629, 26344197, 33961781, 35831314]; COG3 (IntAct/BioGRID/HPRD) [PMID 11929878, 11980916, 22939629, 26186194, 26344197, 28514442 and 2 more]; COG4 (IntAct/BioGRID/HPRD) [PMID 11980916, 15047703, 22939629, 26344197, 33961781, 35831314]; COG5 (IntAct/BioGRID/HPRD) [PMID 11980916, 22939629, 26344197, 28514442, 33961781, 35831314]; COG6 (IntAct/BioGRID/HPRD) [PMID 11980916, 22939629, 26344197, 28514442, 33961781, 35831314]; COG7 (BioGRID/HPRD) [PMID 11980916, 22939629, 26344197, 33961781, 35831314]; COG8 (BioGRID/HPRD) [PMID 11980916, 22939629, 26344197, 33961781, 35831314]; COMMD8 (IntAct/BioGRID) [PMID 28514442, 33961781]; COMTD1 (BioGRID) [PMID 33961781]; CYB5B (BioGRID) [PMID 33961781]; DSCAM (IntAct) [PMID 35914814]; EBAG9 (BioGRID) [PMID 34079125]; EFNA4 (BioGRID) [PMID 33961781].
COG1 interacts with EGFR (BioGRID) [PMID 23956138]; EIF2AK2 (IntAct/BioGRID) [PMID 32707033]; ELOVL5 (BioGRID) [PMID 34079125]; FAM50A (BioGRID) [PMID 35831314]; FPR1 (BioGRID) [PMID 33961781]; GCGR (BioGRID) [PMID 33961781]; GJA1 (BioGRID) [PMID 34079125]; GJD3 (BioGRID) [PMID 34079125]; GOLGA1 (BioGRID) [PMID 34079125]; GOLGA2 (IntAct/BioGRID) [PMID 29568061, 34079125]; GORASP1 (BioGRID) [PMID 34079125]; GPR17 (BioGRID) [PMID 33961781]; GPR182 (BioGRID) [PMID 33961781]; GPR45 (BioGRID) [PMID 33961781]; GPR84 (BioGRID) [PMID 33961781]; GYPB (BioGRID) [PMID 33961781]; IFNGR2 (BioGRID) [PMID 33961781]; ITGB3BP (IntAct/BioGRID) [PMID 26496610]; KIF20A (BioGRID) [PMID 31586073]; LCK (BioGRID) [PMID 34079125]; LMBR1L (BioGRID) [PMID 31073040]; LPAR6 (BioGRID) [PMID 26186194]; MFSD4A (BioGRID) [PMID 33961781]; MTNR1A (IntAct/BioGRID) [PMID 26514267]; NPTN (BioGRID) [PMID 33961781].
COG1 interacts with NTRK1 (BioGRID) [PMID 25921289]; NUP155 (BioGRID) [PMID 34079125]; OCIAD1 (BioGRID) [PMID 33961781]; ODAD1 (BioGRID) [PMID 33961781]; OPRM1 (IntAct/BioGRID) [PMID 28514442, 33961781]; P2RY6 (IntAct/BioGRID) [PMID 30833792]; PARP16 (IntAct/BioGRID) [PMID 26186194, 28514442, 33961781]; PFN1 (BioGRID) [PMID 34079125]; PLEKHA4 (BioGRID) [PMID 31091453]; PML (BioGRID) [PMID 34795231]; SCN2B (IntAct/BioGRID) [PMID 26186194, 28514442, 33961781]; SLC16A11 (IntAct) [PMID 28666119]; SLC18A2 (BioGRID) [PMID 33961781]; SLC2A9 (BioGRID) [PMID 33961781]; THOC2 (IntAct/BioGRID) [PMID 26496610]; TIPARP (BioGRID) [PMID 35439318]; TRIM67 (BioGRID) [PMID 36215168]; UBE2I (BioGRID) [PMID 15561718]; UNC93B1 (IntAct/BioGRID) [PMID 30833792]; VIPR2 (BioGRID) [PMID 33961781]; VIRMA (BioGRID) [PMID 29507755]; WIPI1 (BioGRID) [PMID 33499712]; ZFPL1 (BioGRID) [PMID 34079125].
COG1 is in a complex with COG2 (IntAct/CORUM) [PMID 11980916, 14681455, 15047703, 16020545, 27066481, 31381138]; COG3 (IntAct/CORUM) [PMID 11980916, 14681455, 15047703, 16020545, 27066481, 31381138]; COG4 (IntAct/CORUM) [PMID 11980916, 14681455, 15047703, 16020545, 27066481, 31381138]; COG5 (IntAct/CORUM) [PMID 11980916, 14681455, 15047703, 16020545, 27066481, 31381138]; COG6 (IntAct/CORUM) [PMID 11980916, 14681455, 15047703, 16020545, 27066481, 31381138]; COG7 (IntAct/CORUM) [PMID 11980916, 14681455, 15047703, 16020545, 27066481, 31381138]; COG8 (IntAct/CORUM) [PMID 11980916, 14681455, 15047703, 16020545, 27066481, 31381138].